Relations of Homo sapiens KIFC2 in MSigDB transcription factor motif sets, through Pathway Commons

KIFC2 has its expression controlled by EGR1; EGR2; EGR3.